Joubert syndrome 8
Xenopus tropicalis, Alliance of Genome Resources disease annotations

A Joubert syndrome that has material basis in mutation in the ARL13B gene on chromosome 3q11.1-q11.2.

Identifier: DOID:0111003
Synonyms: ARL13B-RELATED CONDITION; JBTS8
Parent terms: is a Joubert syndrome; is a Hereditary Eye Diseases
Evidence codes: IEA electronic annotation

Associated genes (1):
- arl13b (ARF like GTPase 13B): implicated via orthology, IEA based on ARL13B (Hsa), arl13b (Dre)
